calcium ion import into cytosol
Homo sapiens, Gene Ontology annotations

The directed movement of calcium ion into a cytosol.

Identifier: GO:1902656
Parent terms: is a calcium ion transport
Child terms with annotated genes: calcium ion import across plasma membrane (24)
Aspect: biological process
Evidence codes: IDA direct assay; IEA electronic annotation

Genes annotated directly (3):
- MS4A1 (membrane spanning 4-domains A1): involved in, IDA PMID:7684739
- TRPV1 (transient receptor potential cation channel subfamily V member 1): involved in, IEA
- TRPV4 (transient receptor potential cation channel subfamily V member 4): involved in, IDA PMID:29899501; IEA

Further genes annotated to more specific terms (22):
ATP2B4, CACNA1A, CACNA1B, CACNA1C, CACNA1D, CACNA1E, CACNA1F, CACNA1G, CACNA1H, CACNA1I, CACNA1S, CACNA2D1, SLC24A1, SLC24A2, SLC24A4, SLC8A3, TRPM1, TRPM2, TRPV2, TRPV3, TRPV5, TRPV6
